# IMPROMIDINE

Organism: Homo sapiens
Source: Probes & Drugs

Targets (4):
- HRH2 (histamine receptor H2): agonist; biochemical pActivity 7.2; cellular pActivity 6.3
- HRH4 (histamine receptor H4): agonist, partial agonist; biochemical pActivity 7.75; cellular pActivity 7.6
- HRH3 (histamine receptor H3): agonist, partial agonist; biochemical pActivity 7.2
- HRH1 (histamine receptor H1): antagonist; biochemical pActivity 5.2
